Organism: Mus musculus
Source: MSigDB 2026.2.Mm, GO biological process

Members (19):
- Acp3 (acid phosphatase 3)
- Ada (adenosine deaminase)
- Adk (adenosine kinase)
- Aprt (adenine phosphoribosyl transferase)
- Dpyd (dihydropyrimidine dehydrogenase)
- Gart (phosphoribosylglycinamide formyltransferase)
- Gda (guanine deaminase)
- Hprt1 (hypoxanthine phosphoribosyltransferase 1)
- Kdm1a (lysine (K)-specific demethylase 1A)
- Paics (phosphoribosylaminoimidazole carboxylase, phosphoribosylaminoribosylaminoimidazole, succinocarboxamide synthetase)
- Ppat (phosphoribosyl pyrophosphate amidotransferase)
- Prps1 (phosphoribosyl pyrophosphate synthetase 1)
- Prps1l3 (phosphoribosyl pyrophosphate synthetase 1-like 3)
- Shmt1 (serine hydroxymethyltransferase 1 (soluble))
- Ttr (transthyretin)
- Uox (urate oxidase)
- Urad (ureidoimidazoline (2-oxo-4-hydroxy-4-carboxy-5) decarboxylase)
- Urah (urate (5-hydroxyiso-) hydrolase)
- Xdh (xanthine dehydrogenase)

Set: GOBP_PURINE_NUCLEOBASE_METABOLIC_PROCESS
purine nucleobase metabolic process
Exact source: GO:0006144
